Organism: Homo sapiens
Source: Human Protein Atlas

Genes (593):
CERCAM, GPR37, PSME3IP1, NCAPD2, FCHO1, DBNDD2, PLAAT2, CDC20, FBXO48, ZNF281, BCOR, BEST1, H1-8, PTPDC1, LTO1, SNAP23, KIF19, PAFAH2, LAYN, CR1, EBLN2, BIN1, TRAF4, CDC42EP2, IQGAP1,
ABCA2, RBM28, NKX6-2, PIK3C2B, TMEM53, PRKCQ, AFMID, SSH2, SERTAD2, WDR59, UHRF1, ZNF546, CPEB2, LMNA, ASZ1, TMC7, RDX, COL4A5, MAN2A1, PTPRD, L3MBTL4, MEX3D, PIDD1, CCDC54, MYO15B,
ZBED3, IFT80, TREH, ERBB3, TEX46, ZNF713, SCYGR1, EPN2, RPL22L1, KCNH8, PPP1R21, SLAIN1, SEMA4C, UAP1L1, TRDV3, ZNF775, KLF3, GLDN, CDK19, KDM6A, AMER2, TMTC2, NKTR, BET1L, P2RX7,
NPC1, SF3B2, RECK, CLCA4, FAM107B, DCAF8, SFTPC, GAL3ST1, ENSG00000285253, STK3, SMURF1, OTUD7A, TRAF1, NUMA1, CTNNA3, LARP6, ST18, SLF2, HBEGF, GDE1, RNASE1, TPTEP2-CSNK1E, BCL2L11, NPIPB6, ZNF135,
DAPK2, SLC35D2, RAD51B, IL12RB1, ENSG00000288637, KIF13B, SIRT7, CAPN13, GPR62, PCDH9, LDHAL6B, ZNF765, CCDC15, SORT1, SPSB1, CEP295NL, VWA1, SHKBP1, TMCC3, SPATA13, TECPR2, RILPL1, CTNS, ENOX2, TRPV1,
RELT, CDH26, MAGEC3, PIEZO2, SH3GL3, RAB6C, FAM124A, PRDM9, ADAMTS14, PGS1, TMPRSS5, MND1, FSCN1, IPO13, MAP7, ARHGEF18, PLEKHH1, PHF19, BMP8B, AGO3, ARHGEF1, SOX8, ARHGAP21, KLHL32, ZCCHC2,
CENPN, CNP, FFAR3, FAXDC2, DUSP10, TFEB, PKD2, ANXA2R, PTK2, CDK6, ZBTB3, LRRC1, MAL, CD22, DOCK5, SIK3, USP40, ZNF684, SFR1, FRRS1, PPP2R3A, UTP20, COMMD3-BMI1, ZNF608, MIA,
HSH2D, CDKN2C, GET1-SH3BGR, GINS4, ATG4C, BOK, LPGAT1, RHOXF1P3, CPB1, BLID, CD9, FRMD4B, DVL2, ELL2, BBX, NPHP3-ACAD11, GARIN4, SERINC5, ANKRD65, CTNNA1, CBX4, PRR18, ATG13, ERLN, ABHD17B,
CSAD, CORO7, TMEM144, TMEM123, CD27, SMC4, GOLGA7, FUT7, SHMT1, CPNE2, CCNB2, CLUL1, TEX52, RASGRP3, OR2V2, ITSN2, DLL1, RTKN, MTHFSD, MAP4K4, DFFB, ENSG00000280571, PCSK7, CERS4, MYLIP,
COL9A3, BACH2, YBX1, SEPTIN7, ADAMTS1, SGMS1, CCP110, GAB3, DLC1, TMEM125, NINJ2, SOX10, MMACHC, NOC4L, INPP1, TMEM235, ACTN4, EFHD1, OLIG1, TMEM98, SUN2, PI4KB, PPFIBP2, CCDC88A, TYMS,
PTPRK, FUT8, ANO7, SLC2A2, GTSF1, APOBEC3A, APBB2, SLC16A8, DOCK9, GALNT8, RHOU, DMRTA2, PHLDB1, GAB2, BAZ1A, VPS35L, DPYD, FFAR1, CLDN15, PDE6B, GTF2IRD2B, ERF, JUND, MPST, MYMK,
AOPEP, IL1RAPL1, AICDA, NUF2, ASPA, HIP1, NOL8, ELMO1, ZNF397, LIMS3, ZNF652, INSYN2B, FRMD8, ZNF471, RALGDS, LAMP2, ISL2, MITD1, MPL, ENSG00000258311, ENSG00000285526, MITF, SHTN1, ENO4, TCL1B,
TM4SF19, FRYL, CDC14B, ZNF619, FRMD5, MYO6, PTMA, RAD52, EEPD1, FKBP15, FNIP2, SEC14L5, IFNA13, FZD5, DEPDC7, DNMT3L, APOBEC2, FFAR2, DOCK10, IFNA2, FOXN2, TTYH2, CTTNBP2, MAD1L1, NCBP3,
ZBED6, FAM178B, ENOSF1, ANO4, PSME4, TMEM278, LYAR, DUSP16, CNTN2, VRK2, WDR20, MEF2B, DMRT2, PREX1, ZBTB17, ADGRE5, TTF2, NEK3, PIGA, TJAP1, SPG11, SGK1, DUOXA1, NAGLU, SLCO1A2,
STRN, KIAA1755, GAB1, OSBPL1A, NECTIN1, GREM1, THOC1, KLHL40, COQ5, MYO9B, ZNF594, FAM53B, NFASC, PLEKHG3, BIRC5, PBLD, SH3TC2, ARRDC2, ZDHHC9, SEMA3B, SLC6A8, SHB, ZNF536, ZNF691, RBPJ,
NSMCE4A, SP7, RECQL5, CFTR, SLC10A6, PLD1, DSCAML1, CASP2, RNF220, UBA3, SAXO5, UNC5CL, TMEM171, KCNMB4, ABCA8, ATF3, DOHH, PGAP2, ALOX12, FOLH1, SEMA6D, C1QTNF6, ATAD3C, ZSCAN32, PSRC1,
OR51D1, ENSG00000273047, FXYD4, AMPD3, ATP7A, SPANXB1, CCDC77, RNF125, UBR1, MCM9, SPOCK1, MYO1E, SETMAR, SNX30, TBC1D2, H1-6, OLIG2, RASA3, GATA1, SFSWAP, DNAJB2, ZNF577, WSB1, CHRAC1, USE1,
AGMO, CBR1, CASP14, CYB5R2, PCBP4, ATP11A, AGTPBP1, VEZF1, STARD13, PPP1R14A, ARHGAP23, TJP1, EFS, HARBI1, MIS12, CLMN, GRHPR, CDC42EP1, CDH19, LMF1, TP53TG5, CREB5, APBA3, CYTH1, CUEDC1,
SPATA6, LZTS2, GAMT, PTPN23, DPH7, CPM, JUP, AKAP17A, EDA, PDE7A, TMEM165, LTV1, PLAAT3, OPALIN, BRCA1, PTP4A2, MYO1D, DICER1, CBFA2T2, PLXNB3, RBP7, GANC, TACC1, DDIAS, MED11,
CBFB, PAIP2B, ZEB2, GOLGA1, SHC4, LPAR1, LMTK1, POLR2F, PLPP2, DNAJC14, TTLL7, RHOBTB1, GOLGA8R, SAV1, TARS3, CENPH, SMARCAL1, DHODH, CCR7, ASPRV1, AMOTL2, PHLDA3, MCM3AP, HSD17B3, PICALM,
IP6K3, GRM3, SNX6, IWS1, TPRN, USP54, TCFL5, MSANTD2, PIP4K2A, KLHL4, BUB1, C2orf92, TMEM63A, UTP14A, H2BC21, DUSP7, EXOC6B, INF2, IFNK, HHIP, GNG8, TRIM59, DLG1, DUOX2, HS1BP3,
CARF, TTC27, SPINK1, ADIPOR2, PNPT1, LSMEM2, RAPGEF3, MTFR1, LACC1, MAP3K11, ITCH, WRAP73, ANKRD13A, SYNE3, MTUS1, GATAD1, ARHGAP1, COBL, CCDC122, PAAF1, S1PR5, DLGAP5, JAM3, KNOP1, ZSCAN16,
EIF2D, POGZ, ST3GAL5, HDAC11, PDE1C, DTD2, ZNF415, CDK3, ARAP2, EVI5L, ICOSLG, STARD9, PCED1A, FAAP24, EFNA1, DUS3L, PPP4R2, CATSPERH, NFYA, HP1BP3, PDE8A, YPEL2, MFSD12, NPHP3, MYRF,
CWC25, TNFSF15, KIF13A, GEMIN6, EDDM3A, TGFB3, C10orf90, SLC26A7, MKRN3, DYSF, AOX1, L3MBTL2, PHLPP1, INVS, SAFB, HPN, LGALS2, KLRC1

Gene class: Brain expression cluster 11: White matter - Signal transduction
